Organism: Homo sapiens
Source: Human Reference Atlas ASCT+B tables
Organ: allen brain
References: Siletti, Kimberly et al. 2022. "Transcriptomic diversity of cell types across the adult human brain." bioRxiv. https://doi.org/10.1101/2022.10.12.511898; https://doi.org/10.1101/2022.10.12.511898

Gene markers (3):
- CSN1S1 (casein alpha s1)
- LRP2 (LDL receptor related protein 2)
- RP4-678D15.1

Cell type: L5ET_118, allen brain
Located in: brain
